SP3 (Sp3 transcription factor)
Homo sapiens, ChEA3 tissue library, heart

Content: genes co-expressed with the factor in samples of this tissue

Co-expressed genes (300):
ANKRD13C, UBE3D, ZNF69, ATF7IP2, RPF2, ST6GAL2, CENPO, CD226, KCNH1, ZNF169, C1orf210, WDR55, HNF1A, ZNF764, AC005336.5, PCYT1B, SLC22A2, PTMAP5, FTH1P11, PTMAP2, MTCO1P53, TAL1, KIAA0513, MTRNR2L5, METTL13,
ZNF814, ANKRD40, SLC25A45, SFSWAP, FLAD1, FAM110A, ZFPM2, IRF2, VPS37C, UBE2V2, NUAK2, GGA3, XPO5, SPTLC1, ATF1, XRN1, RAB35, HEXIM1, CDT1, SAP30BP, SAMHD1, DRG1, PPA2, BAIAP2L1, POLD1,
SRD5A3, ADAMTSL2, RUFY1, SRSF1, USP49, TXLNA, RAB3A, CGRRF1, ANKHD1, DNTTIP2, RNF123, KDM3A, FXYD5, SRSF4, MCM5, PMM2, CD68, ARFGAP2, PTGS1, ZMIZ1, ARHGAP26, GTF2IRD2, MED13, ANKRD28, DGCR2,
AC113404.1, B4GALT5, LCOR, SMARCE1, GLB1, PPP4R2, ARPP19, SPPL2A, PDS5A, ISOC1, RIOK3, MAP3K5, LARP4B, CAMK2D, SLIT2, U2AF2, DDX21, NUMB, CFAP68, MTURN, TYRO3, MXD4, GSE1, CREBBP, PKHD1L1,
ELOVL7, NDUFS6, EIF3M, ADIPOR1, WDR26, ZMYM2, PCM1, KDM5C, FTH1P10, HSPA4, GLUL, ARID1A, BTBD1, COPB2, OGFRL1, SLC44A2, CNOT1, RBM39, DKC1, TRAM1, MYLK, SERINC3, SERBP1, CAVIN2, PARP1,
ARL6IP4, PLEKHJ1, SDHC, OAZ1, NASP, RBM8A, H2AC12, NFIX, AC240274.1, GJA1, ILF3, ARL6IP5, MTCO2P12, TGFB1, GLS, PANK3, MIB1, ZNF644, MIS18BP1, ZNF678, ZMYM1, N4BP2, ARL5B, USP15, LRP6,
RNF217, DYNC2H1, ZGRF1, ETNK1, RANBP17, SMAD5, ASPM, ZNF214, SMARCAD1, ZNF681, KIAA1586, RLF, LIFR, RFX3, MANF, ESCO2, CEP192, CEP162, PYGO1, ZSCAN12, FAM111B, WDR35, ZNF254, PDS5B, MMP16,
ZNF518B, LAPTM4B, GPSM2, SP4, CENPC, XRCC2, ZNF451, BRIP1, FANCB, BARD1, CSRNP3, FANCL, ZBTB10, USP1, ZNF138, FIGNL1, KLHL23, QSER1, NUDT21, SLC5A3, INTS2, MLYCD, ZNF107, FAM135A, KIF14,
ZBTB34, MPHOSPH9, MLH3, WDR76, CCDC138, TMPO, AASDH, H1-3, TBC1D32, APAF1, ARID2, DNA2, ICE2, ZNF660, TBL1XR1, ADGRL2, TIA1, RBL1, TPM4, TOP2B, EIF4B, SUV39H2, REST, MANEA, KIF20B,
ZNF737, ZNF443, TBC1D31, ZNF594, ZBTB41, GEN1, PTBP2, LIN7C, STAG1, POMK, CDKAL1, RP11-313J2.1, ZNF850, NUP155, TOP2A, ZNF627, CDK6, PTAR1, ZBTB6, SIKE1, CENPK, CCDC14, TASOR, LIN54, TOPBP1,
MAGI3, TMTC3, CDC7, KLF12, SLF1, RNF138, DENND4C, NUP58, TXNDC16, VMA21, ERCC6L2, ELMOD2, RANBP2, BDP1, SETX, ATM, MAN1A2, RTKN2, RP11-255H23.2, JMJD1C, MTRNR2L6, ZFP62, TTK, RAD54B, ZNF606,
CNTLN, ZNF124, RAD51B, ESCO1, CCNT2, ANGEL2, XPO1, ZNF551, MBTD1, ZDBF2, FZD3, BMPR1A, CENPE, SPICE1, FUS, SELENOI, SPRED1, ETAA1, HACE1, PALS2, IFT88, NDC1, DEPDC1, MAPK8, RAPGEF6
